Set: cytosolic
Species: Homo sapiens
Database: Harmonizome dataset GeneRIF Biological Term Annotations
Set type: biological term
Association: gene-biological term associations from literature-supported statements describing functions of genes
Measurement: association by literature curation

Genes (510):
ABCC1, ABCC6, ABCD1, ACACA, ACAT2, ACER2, ACO1, ACOT13, ACTB, ACVR1, ADCYAP1, ADCYAP1R1, ADRB1, ADRM1, AFP, AGT, AHCYL1, AHR, AIFM2, AIM2, AIMP1, AIPL1, AJUBA, AK7, AK8,
AKAP1, AKR1C1, AKR1C3, AKT1, ALCAM, ALDH1A1, ALDH1L2, ALDH2, ALOX12, ALOX5, ANGPT1, ANTXR1, ANXA1, ANXA6, AP4M1, APH1A, APOB, APOBEC3A, APOBEC3B, APP, ARF1, ARF4, ARG1, ARRB1, ASS1,
ATL1, ATM, ATP2A1, ATP2A2, ATP2A3, ATP2B1, ATP2C1, ATP5F1A, ATP7A, BAAT, BACE1, BAG1, BAG3, BAG6, BAX, BBC3, BCAT1, BCAT2, BCL2, BCL2L1, BCL2L2, BIK, BRAF, BRCA1, C1QBP,
C1QL3, CA1, CA13, CA2, CA4, CA5A, CA5B, CALR, CALY, CAMK2G, CAMKK2, CAMLG, CAMP, CANX, CAPN1, CAPN2, CARD9, CASP1, CASP2, CASP3, CASP7, CASP8, CASP9, CASQ2, CASR,
CBR1, CCK, CCN5, CCND1, CCR2, CDC37, CDH5, CDKN1B, CFTR, CGAS, CHM, CHRM1, CHRM3, CHUK, CIAO2A, CIAO3, CISD1, CISH, CITED1, CKB, CLN6, CLTC, CLU, COL23A1, COMT,
CRLF2, CRYAB, CSF1R, CSF2RA, CSF2RB, CSK, CTNNA3, CTNNB1, CTSB, CTSD, CTSL, CXCL14, CXCL8, CYBA, CYBB, CYP1A1, DAO, DARS1, DAXX, DBI, DCK, DDR2, DERL1, DFFB, DGUOK,
DHX29, DHX33, DIO2, DNAJB12, DNAJC2, DOC2A, DOC2B, DPP4, DUSP29, DUSP9, DYNLL1, EDN1, EEF1A2, EGFR, ELAC2, ELAVL1, ELP1, ENG, ENGASE, EP300, EPHA4, EPHB1, EPOR, ERBB2, ERBB4,
ERLIN2, ERN1, ESR1, ESYT1, ESYT2, ESYT3, ETV6, EZH2, F2, F2R, F2RL2, F2RL3, FARSB, FAS, FAT1, FDX1, FGF1, FIS1, FKBP5, FLII, FPGS, FTMT, FUS, FXN, GBA1,
GDAP1, GET3, GFER, GGA1, GGA2, GLRX3, GLRX5, GNB5, GNPTAB, GPHN, GPI, GRB2, GRK2, GRK5, GSK3B, HAGH, HDAC6, HDGF, HERC5, HERPUD1, HFE, HIF1A, HMGCR, HMGCS1, HMGCS2,
HMOX1, HPS1, HPS4, HRAS, HSD11B1, HSP90AA1, HSP90AA2P, HSPA1A, HSPA4, HSPA5, HSPA8, HSPA9, HSPB6, HSPBP1, HSPD1, HTT, IAPP, IDH1, IFI16, IFNB1, IKBKB, IKBKG, IL15, IL1B, IL6,
IL7R, INS, IP6K1, IRAK1, IRF3, ISCA1, ISCU, ITGA2, ITGA2B, ITGB1, ITGB3, JAG1, JUN, KCND3, KCNE1, KCNH2, KCNJ2, KCNMA1, KCNMB2, KCNQ1, KDSR, KLRK1, KPNA1, KPNB1, LAMP2,
LARS1, LASP1, LAT, LEPR, LGALS1, LOC643387, LOC729978, LPIN1, LRRC59, LRRK2, LYN, MAF, MAP2K4, MAP3K3, MAP3K7, MAPK14, MAPK8, MAPKAPK2, MAPRE3, MAPT, MC4R, MCL1, ME1, MGRN1, MID1IP1,
MIR25, MLNR, MLST8, MMS19, MORC2, MPL, MS4A1, MT2A, MTM1, MTOR, MYBL2, MYC, NCF1, NCF2, NCF4, NDEL1, NEU2, NEU4, NFE2L2, NFKB1, NFS1, NLRP3, NMNAT1, NMNAT3, NOS1,
NOS3, NOX1, NOX4, NOXA1, NOXO1, NR4A1, NT5C1A, NT5C2, NUBP1, OGA, OPA1, OPTN, ORAI1, P2RY12, PACS2, PARD3, PAWR, PCBP1, PCBP2, PCK1, PDCL, PDGFRB, PDIA2, PDIA3, PDPN,
PEX19, PEX3, PEX5, PI4KB, PID1, PIN1, PINK1, PIP5K1C, PKD2, PLA2G1B, PLA2G2A, PLA2G4A, PLA2G4C, PLAUR, PLCB1, PMAIP1, PMVK, PPARGC1A, PPIA, PPP4C, PPP4R4, PRDX1, PRDX2, PRDX6, PREP,
PRKAA1, PRKAB1, PRKAG1, PRKCA, PRKCB, PRKCD, PRKCZ, PRKN, PRNP, PRRG2, PRRG4, PTEN, PTGES, PTGES2, PTGES3, PTGS1, PTGS2, PTPN1, PTPN11, PTPN13, PTPN6, PYCARD, RAC1, RAD50, RAF1,
RAN, RAP1A, RAPGEF1, RELA, REXO2, RGS10, RGS4, RGS7, RHOA, RIGI, RIPK1, RNF5, RPS6, RPTOR, RSAD2, RYR1, RYR2, RYR3, S100A2, S100A4, S1PR3, SAMHD1, SARAF, SARS1, SERPINF1,
SET, SFRP2, SFTPA1, SHC1, SHMT1, SLC16A7, SLC17A9, SLC25A26, SLC2A1, SLC30A5, SLC30A6, SLC39A9, SLC4A1, SLC4A4, SLC8A1, SLC8A2, SLC8A3, SLC9A1, SOD1, SOD2, SOS1, SP140, SQSTM1, SRC, STARD5,
STAT5B, STC1, STIM1, STIM2, STING1, STX1A, SULT1A3, SULT4A1, TARBP2, TARDBP, TGFB1, TK2, TLR3, TLR4, TM4SF5, TMBIM4, TMBIM6, TMX1, TMX2, TNFRSF10B, TNFRSF1A, TNFRSF1B, TNNI3, TOLLIP, TOMM20,
TOMM22, TOMM70, TOR1A, TP53, TPP2, TRAPPC3, TREX1, TRIM21, TRIM5, TRPC4, TRPC6, TRPM2, TRPV1, TRPV2, TRPV4, TRPV6, TSC1, TSC2, TSLP, TSPO, TXN, TXNRD1, UCHL1, UGT1A1, VCP,
VEGFA, WASF1, WASF2, WASHC5, WDFY3, WNT3A, XIAP, XRCC5, ZBP1, ZYX
